# rhombic lip

Organism: Danio rerio
Source: FishEnrichr library Anatomy GeneRIF Predicted zscore
Set type: genes predicted for the term from their co-expression with genes already linked to it

Genes (38):
- alcamb (activated leukocyte cell adhesion molecule b)
- cdx4 (caudal type homeobox 4)
- cemip2 (cell migration inducing hyaluronidase 2)
- dld (deltaD)
- dvl2 (dishevelled segment polarity protein 2)
- epha4a (eph receptor A4a)
- etv4 (ETS variant transcription factor 4)
- fbl (fibrillarin rRNA 2'-O-methyltransferase)
- fgf3 (fibroblast growth factor 3)
- fgfr1a (fibroblast growth factor receptor 1a)
- fn1a (fibronectin 1a)
- foxa2 (forkhead box A2)
- frem1b (Fras1 related extracellular matrix 1b)
- gli2b (GLI family zinc finger 2b)
- gpc4 (glypican 4)
- greb1 (growth regulating estrogen receptor binding 1)
- her8a (hairy-related 8a)
- hoxb1a (homeobox B1a)
- hoxd4a (homeobox D4a)
- lama1 (laminin subunit alpha 1)
- lamb1a (laminin subunit beta 1a)
- meox1 (mesenchyme homeobox 1)
- mmp15b (matrix metallopeptidase 15b)
- msgn1 (mesogenin 1)
- nkx2.7 (NK2 transcription factor related 7)
- notch3 (notch receptor 3)
- olig4 (oligodendrocyte transcription factor 4)
- ptch2 (patched 2)
- sae1 (SUMO1 activating enzyme subunit 1)
- sec31a (SEC31 homolog A, COPII coat complex component)
- smarca4a (SWI/SNF related BAF chromatin remodeling complex subunit ATPase 4a)
- smo (smoothened, frizzled class receptor)
- tfap2a (transcription factor AP-2 alpha)
- vangl2 (VANGL planar cell polarity protein 2)
- wls (Wnt ligand secretion mediator)
- wnt5b (wingless-type MMTV integration site family, member 5b)
- yap1 (Yes1 associated transcriptional regulator)
- zeb1b (zinc finger E-box binding homeobox 1b)
